Organism: Homo sapiens
Source: miEAA, miRBase Seed family mature

microRNAs (1):
- hsa-miR-532-3p

microRNA set: CUCCCAC
